GO term: megakaryocyte differentiation
Species: Macaca mulatta
Database: Gene Ontology annotations
Description: The process in which a myeloid precursor cell acquires specializes features of a megakaryocyte.
Identifier: GO:0030219
Synonyms: megakaryocyte cell differentiation
Parent terms: is a myeloid cell differentiation
Child terms with annotated genes: megakaryocyte development (7)
Aspect: biological process
Evidence codes: IBA biological aspect of ancestor; IEA electronic annotation

Genes annotated directly (1):
- ZFPM1 (zinc finger protein, FOG family member 1): involved in, IBA

Genes annotated directly: involved in, IEA (8):
- BLVRB (biliverdin reductase B)
- GATA1 (GATA binding protein 1)
- LOC709988
- MAF (MAF bZIP transcription factor)
- MPIG6B (megakaryocyte and platelet inhibitory receptor G6b)
- TAL1 (TAL bHLH transcription factor 1, erythroid differentiation factor)
- THPO (thrombopoietin)
- UBA5 (ubiquitin like modifier activating enzyme 5)

Further genes annotated to more specific terms (6):
GP1BB, GP9, KIT, MED1, PIP4K2A, SH2B3
